FYPO:0010114
Schizosaccharomyces pombe, PomBase single-locus phenotype annotations

Identifier: FYPO:0010114

Genes whose perturbation gives this phenotype (1):
- cut12 (protein Cut12): cut12.s11 (amino_acid_mutation, Not assayed or wild type, microscopy) PMID:23222840
